Gene list: intermediate stratum of r8Tr
Species: Mus musculus
Database: Enrichr library Allen Brain Atlas
Set type: genes expressed above or below the brain average in a brain structure
Resource: http://www.brain-map.org/

Up-regulated or higher (301):
2510039O18Rik Aanat Acad9 Acbd3 Actr8 Adam32 Adam9 Adamdec1 Adamts14 Adcy10 Adgre1 Adora3 Aen Alg6 Alms1 Als2cl Angptl2 Angptl6 Ankrd60 Aph1a Arhgef10 Asb6 Aste1 Atad2b Atf3
Atg14 Atic Atp1b4 Atp4a Avl9 Bbox1 Bicdl1 C12ORF60 C2 C2ORF43 C5ORF28 C7ORF31 C8ORF59 Cables2 Camsap3 Ccdc102a Ccl1 Cd151 Cd46 Cdca4 Cela1 Cep164 Chpf Cln8 Clrn1
Cltb Col14a1 Copg2 Coq3 Cysltr1 Dcaf15 Dcun1d4 Dipk1a Dmxl1 Dnai2 Dnajb7 Dnmt3a Dtd1 Dynlt2b Eaf1 Eef1e1 Eif3f Eif4b Eif5 Elovl2 Elovl6 Eme1 Entpd3 Entpd5 Ephb2
Eppk1 Exosc1 F11 Fam168b Farsb Fastkd1 Fgf20 Flt1 Flt4 Foxd2 G0s2 Gadd45gip1 Galnt12 Gfi1 Gfus Ghrh Ghsr Gimap1-gimap5 Gja3 Glb1l Glb1l3 Gnat3 Gne Golt1b Gpr143
Gpr157 Gpr63 Gpx5 Gsdmd Gsdme Gstm3 Gtf2b Hjurp Hlx Hmgxb3 Hmx1 Hoxa2 Hoxb2 Hoxb5 Hoxc11 Hoxc4 Ido1 Ihh Il1rl2 Il21r Ing1 Itgb1bp2 Itpr2 Kank1 Kat2b
Kazald1 Kcna10 Kcna7 Kcnj1 Kdm5d KIAA0430 Mpp1 Klf1 Klhl24 Krt73 Lats1 Lcn10 Lig1 Lipe Lpin1 Lrrc3c Lrsam1 Lsp1 Lvrn Lysmd1 Lyzl6 Mbnl1 Mcc Mefv Mmd2
Mmrn2 Mrap2 Mreg Mrm3 Mrpl10 Mrpl19 Mrpl20 Msgn1 Msh2 Msx2 Mthfsd Mtor Nccrp1 Ndufb8 Nfe2l2 Nherf2 Nkrf Nmral1 Nod1 Myc Nr2c2ap Nt5c1b Nt5dc1 Nynrin Opn4
Or13g1 Or51i2 Or51s1 Osbpl1a P2rx3 Pak4 Pam16 Papss1 Parp16 Pax7 Pax8 Pax9 Pfn4 Phkg1 Pigb Pigx Pigz Pikfyve Plcb3 Plekhn1 Plxdc1 Plxna3 Plxnb3 Pms1 Pnck
Pnkd Pnpla6 Prelid3a Prkar2a Prkd1 Prrx2 Psma7 Ptcd2 Ptgr1 Pth1r Ptprcap Ptprm Qtrt2 Rab32 Rbms1 Rgs10 Rgsl1 Rnd2 Rnf168 Rpap1 Rrm1 Rsad2 Rtn2 Rwdd2a Scamp3
Scarb1 Sdr39u1 Sh2d4a Shroom2 Sit1 Slc11a2 Slc15a5 SLC22A24 Slc25a25 Slc34a2 Slc38a2 Sat2 Slc4a8 Slc5a6 Slc6a13 Slc6a16 Slc9d1 Slco1c1 Snapc5 Sox11 Srpk3 Srprb Stat2 Steap4 Stil Stk31
Stox1 Sycp3 T Tacr2 Taf5 Tbx15 Tcea3 Tcerg1l Tcirg1 Tcp11l1 Thoc7 Thtpa Tigd4 Tirap Tk1 Tlr5 Tmco5a Tmem39a Tmem80 Trim72 Trpm2 Trpv6 Tsc22d4 Tube1 Tyms
Tyw2 Ube2n Ube2r2 Ublcp1 Ubxn7 Unc93a Urb2 Usp8 Vdac3 Veph1 Vsx2 Vwa2 Wnt2b Wnt4 Xkr9 Zbtb1 Zbtb40 Zbtb7c Zfp1 Zfp618 Zfp654 Zmpste24 ZNF444 ZNF519 Znhit1

Down-regulated or lower (300):
Myl6b, 1700024G13Rik, Tent5b, Fshr, UGT2B7, Egfl7, Ptk2, Inpp1, Pdx1, Prdm9, Ttpa, Lyg1, Ercc8, Prss33, Polr2d, Ttc8, Mogat2, Kcnk4, Nipal2, Uhrf1, Ubqlnl, Lix1, Apip, Zfp551, Rcn3,
Mfng, Gpr33, Fap, Klhl31, Zbtb8b, Gkn1, Kmt5b, Cdk5, Fam20b, C11ORF96, Ift38, Snai1, Ube2t, Lrrc40, Arsk, Utp23, Tex9, Kras, Dhx8, Hmgcs2, Tdp1, Spcs1, A3galt2, Ncoa3, Fblim1,
Casp7, Fermt2, Naga, Slc15a2, Banp, Kcng3, Rpgr, Ccnl2, Rtl6, Otud4, Slc39a1, Katnal1, Agxt, Cldn8, Ugt2a2, Apold1, Agbl5, Ube2h, Lrrc3b, FUT10, Fcgr2b, C7ORF25, C14ORF79, Txnip, Ripk2,
Klf15, Lipn, Matn4, Adpgk, FAHD2B, Rnase13, Ccnj, Aldh6a1, Ccng1, Lpo, Zkscan17, Trp53rkb, Lrrk2, Spam1, Slc6a19, Mis12, F3, Timm17b, Rars2, Tram1, Fermt1, Retn, KIAA1324, Sap30bp, Aldh18a1,
Zfp346, Slc26a7, LOC102723903, Plac1, Tcea1, Dzip3, Peli1, Nox4, Xpo1, Tgfb1, SERPINA1, Serpinc1, Tceanc, Tafa3, Dnajc4, Slc25a35, Arhgef26, Cfb, Cybb, Zfp92, Eef1g, Alkbh7, Ptprn2, ZNF648, Mical1,
Cyp17a1, Spata2, C1ORF54, Cabp5, Dctpp1, Slc5a11, Ccdc28a, Mrgprg, Aup1, Kcnu1, Npm3, Chac2, Dek, Wbp4, Ca13, Ccl25, Sec63, Mmrn1, Acad10, Emp3, Fndc8, Mid1ip1, Mmp8, Nupr1, Pigyl,
Dcaf12, Tsku, Txndc2, Tbc1d13, Ssr3, Nme7, Rpa3, Ebp, Zfp354a, Tecpr1, Kmo, Gnpat, Dnase1l3, Lyrm2, Alas1, Hacl2, Slc25a42, Traf4, Cwf19l1, Tom1, Nsmce4a, C17ORF98, Enox1, Crip3, Mcfd2,
Rgr, Dgkg, Zcchc9, Dera, Cdhr2, Exoc6, Mgat1, Rsbn1, Macroh2a1, Clca1, Srpx2, Araf, Neurl3, Fam180a, Sgce, Lsm6, Tespa1, Sergef, Itm2b, Qpct, Wls, CYP3A5, Hsd17b4, Ugt2b5, Cdca3,
Inmt, Sdccag8, Lmbr1, Necap2, Tmed7, Ifit1bl2, Ccnb1, Pign, Sell, C17ORF67, Sh3yl1, Crebzf, Atg13, Slc38a10, C5ORF30, Ilk, LOC730159, Sulf2, C5ORF46, Dlg5, SERPINB4, Slc34a3, Adnp2, Wipf1, Slc26a11,
Olah, Plekhg6, Mtmr10, Nt5c2, Slc16a13, Parp8, Megf6, Mettl8, Foxc1, Ptges2, OR5J2, Cfi, Cyyr1, Myod1, Npepps, Nadsyn1, Tmem168, Lect2, Hsd17b10, Cxcr1, Rdh5, Gpx8, Smagp, Prrc1, Mpped2,
Armc5, Tmem119, Pnliprp2, Igfbp1, Cstf3, Mcrip1, Acer1, Col22a1, Lrrc42, Oplah, Xrcc4, Fmo1, Mmp12, ZNF334, Smyd1, Fxyd1, C11ORF30, Sytl4, Pi15, Plb1, Shmt1, Stat6, Ect2, Large2, Ddb2,
ZNF91, Tmem17, Dolk, Llgl2, Rhobtb2, Osbpl3, Arfgap3, Vps52, Apof, Nars2, Pprc1, Il9r, Cul2, Ier3ip1, Dhrs7c, Rnpc3, Ndufb11, Ces4a, Or52i2, Zic2, Neil3, TAS2R10, Tmem82, Trappc9, As3mt
